Organism: Homo sapiens
Source: Enrichr library PFOCR Pathways 2023
Set type: genes read from a pathway figure of a published paper
Resource: https://pfocr.wikipathways.org/

Genes (15):
BCL3 MAPK14 UBE2D3 CDKN2A UBE2N PPP5C UBE2D1 PRDX3 MTPN ZDHHC17 PRDX1 FAF1 PSMD10 NFKBIA MAPK11

Gene set: PMC4723085 F4
Study: PMC4723085
